PMC10474053__F3
Homo sapiens, Harmonizome dataset PFOCR Pathway Figure Associations 2024

PI3K-AKT pathway and major upstream effectors in the signaling network (Pathway Figure Optical Character Recognition, )

Study: PMC10474053
Link: https://pfocr.wikipathways.org/figures/PMC10474053__F3.html
Set type: pathway
Association: protein-pathway associations extracted from figures in published literature
Measurement: association by literature curation

Genes (9):
- TSC2 (TSC complex subunit 2)
- RICTOR (RPTOR independent companion of MTOR complex 2)
- INPP4B (inositol polyphosphate-4-phosphatase type II B)
- BAD (BCL2 associated agonist of cell death)
- RHEB (Ras homolog, mTORC1 binding)
- TSC1 (TSC complex subunit 1)
- PDK1 (pyruvate dehydrogenase kinase 1)
- GSK3B (glycogen synthase kinase 3 beta)
- PTEN (phosphatase and tensin homolog)
